# GOBP_MITOTIC_DNA_REPLICATION

Organism: Homo sapiens
Source: MSigDB 2026.2.Hs, GO biological process

mitotic DNA replication

Members (16):
BCL6, BRCA2, CDC45, CDT1, GINS1, GMNN, LIG1, MCM2, MCM3, MCM4, MCM6, PCNA, POLA1, RAD51, RECQL5, TK1

Exact source: GO:1902969
